Disease: renal hypomagnesemia 6
Species: Xenopus tropicalis
Database: Alliance of Genome Resources disease annotations
Description: A hypomagnesemia characterized by autosomal dominant inheritance of severely lowered serum magnesium levels without other electrolyte disturbances or abnormalities in urinary magnesium excretion that has material basis in heterozygous mutation in the CNNM2 gene on chromosome 10q24.
Identifier: DOID:0060884
Synonyms: HOMG6
Parent terms: is a primary hypomagnesemia; is a renal tubular transport disease
Evidence codes: IEA electronic annotation

Associated genes (1):
- cnnm2 (cyclin and CBS domain divalent metal cation transport mediator 2): implicated via orthology, IEA based on CNNM2 (Hsa)
